Organism: Mus musculus
Source: Alliance of Genome Resources curated wild-type expression
Aspect: anatomical structure

Genes expressed here (24):
- Col17a1 (collagen, type XVII, alpha 1): (TS21, RNA in situ)
- Cxcl14 (C-X-C motif chemokine ligand 14): (TS21, RNA in situ)
- Dsc3 (desmocollin 3): (TS21, RNA in situ)
- Dsg2 (desmoglein 2): (TS21, RNA in situ)
- Gja1 (gap junction protein, alpha 1): (TS21, RNA in situ)
- Hoxb13 (homeobox B13): (TS21, RNA in situ)
- Hs3st3b1 (heparan sulfate (glucosamine) 3-O-sulfotransferase 3B1): (TS21, RNA in situ)
- Igfbp2 (insulin-like growth factor binding protein 2): (TS21, RNA in situ)
- Isl1 (ISL1 transcription factor, LIM/homeodomain): (TS23, RNA in situ)
- Kcnab1 (potassium voltage-gated channel, shaker-related subfamily, beta member 1): (TS21, RNA in situ)
- Krt15 (keratin 15): (TS21, RNA in situ)
- Lef1 (lymphoid enhancer binding factor 1): (TS21, RNA in situ)
- Meis1 (Meis homeobox 1): (TS23, RNA in situ)
- Myl9 (myosin, light polypeptide 9, regulatory): (TS23, RNA in situ)
- Nfib (nuclear factor I/B): (TS23, RNA in situ)
- Osr2 (odd-skipped related 2): (TS21, RNA in situ)
- Prdm1 (PR domain containing 1, with ZNF domain): (TS21, RNA in situ)
- Shox2 (SHOX homeobox 2): (TS21, RNA in situ)
- Smoc2 (SPARC related modular calcium binding 2): (TS21, RNA in situ)
- Sostdc1 (sclerostin domain containing 1): (TS21, RNA in situ)
- Tcf7 (transcription factor 7, T cell specific): (TS23, RNA in situ)
- Tfap2b (transcription factor AP-2 beta): (TS21, RNA in situ)
- Tspan12 (tetraspanin 12): (TS21, RNA in situ)
- Usf1 (upstream transcription factor 1): (TS23, RNA in situ)

Structure: mesenchyme of female preputial swelling
Identifier: EMAPA:30493
Parent terms: is a female reproductive system mesenchyme; part of preputial swelling of female
